actin filament (GO:0005884)
Danio rerio, FishEnrichr library GO Cellular Component 2018

Set type: genes annotated to a Gene Ontology cellular component

Genes (33):
capzb, wipf2a, wipf1b, pls3, wasla, tpm4b, wipf2b, pls1, wipf1a, si:ch73-199g24, si:dkey-197j19, pstpip1b, gas7a, clmnb, tpm3, pstpip1a, lgsn, tpma, tpm2, pstpip2, tpm4a, tpm1, wipf3, twf2, aif1l,
wasb, twf2b, lcp1, wdr1, twf1b, wasa, pawr, waslb
